Organism: Homo sapiens
Source: Harmonizome dataset Pathway Commons Protein-Protein Interactions
Set type: interacting protein
Association: protein-protein associations from low-throughput or high-throughput protein-protein interaction data
Measurement: association by data aggregation

Genes (1629):
PPP1CC, NFIC, AP2A1, EIF3F, CALR, COPS7A, JAK1, LAS1L, BICD1, HOOK2, TIMM50, DEPDC7, EXOC5, NCAPH, HCFC1, HADHA, SRRM1, ATR, ROCK1, SOD1, TP53I3, STEAP3, IDH2, ARHGAP4, ATP1A2,
CHMP2A, ZC3HC1, ANXA9, PYGB, UBE2M, ZFYVE1, ABI1, U2AF1, RAB43, UCHL5, CHI3L1, SURF4, AURKA, PARVB, ARAF, PKM, MAP1S, FLOT1, NUCLEOLIN, MDN1, GNAI2, LYN, UCHL3, PSAP, EIF2S3,
ABCF1, RAB23, GNB1, NAPG, WDR33, PDHB, RAC1, SEC61B, ADNP, PSMD13, RAVER1, SNX8, FLNB, GULP1, EIF4G2, TMED10, TRMT1L, RBM17, FEN1, ARL8A, STX16, HIP1R, SRP68, EIF4G3, MYO1C,
VPS4B, HNRNPK, ARID1A, GATAD2B, SNX15, G6PD, ATP5F1B, ARHGAP1, WLS, DNM1L, RMND1, RACK1, RBM15, GFPT2, TUBB4A, RPS6KA5, PPM1D, PABPN1, TRIM21, CTNNA1, STK39, WDR77, GNA14, RARS1, ADAM10,
HSPD1, GDI1, YWHAE, RPS6KA2, PDZD8, VPS4A, FASN, PFKL, ACTL6A, HNRNPAB, BZW1, SUPV3L1, XPO4, PPP1R9B, PRAF2, RBM45, FLNC, HAUS7, ACTN1, EIF2S2, DISC1, PABPC1, PSTPIP2, CTSA, PTPN9,
NUP43, ITGB2, PPP2R2A, MVP, CCT3, NSF, AHCY, RPL24, HBS1L, FAF2, RPS6KA3, CHMP6, ARAP1, SPTBN2, LGMN, PSMD6, TUBGCP4, MCM4, DST, SMARCA2, RHOF, STAT5A, RPS19, G3BP2, QARS,
RNF32-DT, POLD1, PPM1B, HADHB, AP2B1, IQGAP2, ANKRD11, BUB1, NFKB2, PLK1, GOLT1B, RRM1, SHB, AP1S1, LAMTOR3, NTPCR, CCT7, KTN1, CSNK1D, STXBP3, ALAD, CHD3, CDC42BPB, RHEB, FKBP8,
AURKB, TUBA4A, MED16, PRCC, TBC1D10B, UBE2S, VPS39, ERGIC1, PTP4A1, SNX4, TUBA3E, FNBP1L, CIB1, MX1, MED4, MVB12A, PSMD3, RAB14, ARFIP1, KANSL1, IPO8, IK, PTK2, DMAP1, PLEKHF2,
ARHGEF26, RHOG, BID, RAB35, DGKQ, CDIPT, SF3A1, SF3B1, PTBP2, DIAPH1, USE1, ANPEP, SHROOM3, AJUBA, NUP155, MELK, VPS33A, CDC42SE2, VAMP7, STX4, OPLAH, STARD10, ACTN3, STOML2, NEU1,
ARHGEF1, FIP1L1, RAB19, KHDRBS1, ARRB1, ANXA1, DNAJA2, MAD1L1, RNH1, EPB41L5, NBN, MCM7, ZWILCH, HNRNPA0, LMNA, CAPG, VCP, TOM1, KIF20B, SLC25A12, AP1B1, RIN1, AGK, TUBB1, PPP1CA,
SND1, USP15, CTPS2, KIF5C, FAF1, EIF3H, EBNA1BP2, SEPTIN2, RPL7A, FDFT1, TFRC, COPG2, AFG3L2, ATP6V0C, ARL15, ADRM1, SEC61A1, EPS8L2, ARGLU1, TRIP12, UBE3C, MYL6, GNA11, BLM, MAD2L1,
PABPC4, PPA2, RHOA, CLP1, PHGDH, CPSF4, KIF2C, PTER, CALM1, HIP1, RTCB, AP2M1, LPCAT2, OLA1, EFHD2, ATL3, RAB3GAP1, SRPRA, BLOC1S4, ALYREF, CDC37, POLR1C, TTC19, MAGEE2, PRP4K,
PSMD7, RBM14, GOLPH3L, NIPBL, ARHGEF2, SNX14, RAB10, DDX46, ARHGDIB, ACIN1, DNM2, GTF3C4, EWSR1, SCAMP4, ANXA3, RPL23A, ACTR10, HLTF, INTS3, MYO1B, CLPB, ZBTB7C, U2AF2, STX5, RCOR1,
ERAL1, CHEK1, SFXN3, SCAF8, FLII, TRRAP, PCYOX1, ATAD3C, TRAP1, LRRC47, PSMC6, YLPM1, ACTN2, MAPKAPK2, PAICS, EXOC7, PRPF6, TBL1XR1, ZMPSTE24, STAG2, NCOR1, COPS6, EXOC6, RPL3, DYNC1LI2,
ARF6, ABCF3, TNPO2, SLC25A33, SEC23B, NR2F2, PWP1, APEH, SCCPDH, CAND1, DOP1B, NIBAN2, CLTCL1, SRSF5, BTAF1, MTA3, RUFY1, RPS18, ARHGAP8, PRKAR2A, AP3B1, OSBP, YY1, PHLDA2, EIF5B,
NELFB, LENG9, XRN2, GNAL, CLCN7, PPP1R7, PSMC1, SMC1A, RAB21, LGALS4, RINT1, PLOD1, VPS25, STX18, SF3B4, PPP2R1B, EPPK1, SLC3A2, ATP2B4, MAPK8IP3, TAOK3, GTF3C2, CCNB1, UHRF1, APBB1IP,
RANGAP1, PHB1, RPL31, GNAS, EGFR, MYO7B, SKP1, LRRC8C, ARHGEF7, PPFIA1, ARL1, NR2C2, PITPNB, SH3GL2, HSPA8, SEPTIN8, VAC14, DYNC1H1, GNB3, NUP153, SNAP29, PPIA, COG5, SRSF4, RRAS2,
GSPT1, NRDC, ARL5A, BCAP31, TAF9, PHB2, EPHA2, RAC2, TAOK1, PRPF19, BLOC1S5, WASF2, GPS2, PAFAH1B1, SCAMP2, NUDC, EIF3I, MINPP1, XRCC4, RAB5B, SYK, EIF3E, SELENBP1, RALB, ETF1,
LAP3, WASHC4, SART3, SH3BP1, DDX6, TLN1, XPO7, ASAH1, TIAL1, SERPINB6, MORF4L1, CDK4, CNOT1, STAMBPL1, CANX, TAP2, RABEP1, CISD2, TMPO, AP3M1, VIPAS39, HTT, GAPVD1, GTF3C1, HGS,
CCT4, RPS14, ECSIT, ANXA4, USP8, RHOT1, STK24, BCL7C, ALDH1L2, DTNBP1, ECPAS, CARS1, RING1, GTF2I, RAB25, CCT2, TTI1, CNOT10, INTS13, RIOK1, CHD4, HIC2, GBA1, CHMP1A, NF2,
VPS52, HOOK1, INTS12, SCAMP1, PRR4, MLH1, CNOT3, CPNE3, LCP1, HSPA6, CUL2, ATG3, TBC1D4, ATP2A3, VIM, ATP2B3, MATR3, GPN1, SLC25A13, INTS8, PRDX1, KIF2A, ACTG2, MSN, STRN3,
MYH14, HTATSF1, FIG4, POLR2A, PRKCA, CDK11A, CUL3, CNOT11, LRPPRC, STX3, PRPS2, IPO9, WDR5, USP39, CAPZA1, HSP90AB2P, ANXA2, NADSYN1, BIN1, PFKFB2, LGR5, CNOT12, ATP4A, CCT5, USP24,
BUB1B, NAGLU, LSG1, CHD8, RABL2A, CYRIA, CCDC50, WDR11, TXLNA, EHMT1, INTS6, SNRNP200, FANCI, MAPK13, SRSF2, ANKFY1, CAB39, ATRX, BPNT1, VPS29, VPS37B, HSPA5, PPP2CA, TSG101, UBC,
SNX5, HELLS, DOCK5, NUP93, EIF3B, MTA2, DPYSL2, SMARCAD1, AP3S1, PLEKHA7, CES2, SEC22B, ATP6V0D1, PSMD4, RUVBL1, CKAP4, MAP2K7, CCT8, PFKM, RAB17, SNX1, WASHC5, BZW2, RPL12, GART,
SUPT16H, SMARCB1, GNAI1, ULK3, FGD4, PDHA1, DYNC1LI1, POLE, EHD1, EPS8, OTULINL, CUX1, VPS36, VPS35, PLEK2, PITPNM1, MLKL, CDC5L, RPS6KB2, KIF5A, DIAPH3, UBE2Q1, DDX5, CSK, SLC30A9,
TNPO1, SMC4, CKAP5, DYNC1I2, DNM3, SNW1, PRKACA, ATP6V1E1, EPHB2, UNC45A, ACTR2, EEF1D, PABPC3, ACSL4, FLNA, SGK3, RANBP2, POLR3D, LEO1, SYNJ2BP, ASPSCR1, ANAPC7, CAPZB, CACYBP, TLN2,
EIF3D, SDF4, RTN3, GTF3C3, DDX17, SSUH2, SEPTIN14, DCTN3, RAB5C, ERBB3, NUP107, LRBA, HDLBP, BABAM1, SPC25, MSH2, TARDBP, NCKAP1, SERPINH1, GALK1, XPOT, SENP3, ADK, ATP6V1C1, MED12L,
SERBP1, ACAP2, IDH1, ILKAP, GM2A, ATAD3A, PURA, AP1G1, RPLP0, CDKN2AIP, VAPB, MAPK14, DDX23, RB1, TAF15, RPS13, BAZ1A, OSBPL8, SMAD2, VTA1, IKBKE, FUBP1, IMPDH2, SACM1L, PSMD2,
SEC61G, VPS51, UPF1, KTI12, CDK5, MAPK7, NAPA, MYO1F, SART1, LAMP2, SH3GLB1, EXOSC6, CDC20, CYFIP2, STX12, ARHGEF10L, RFC3, TNFAIP8, SMCHD1, TARS1, YIF1A, IPO5, RUVBL2, EXOC1, DUSP3,
SET, PRPF3, RAB11B, RAP1GDS1, SNF8, RNF130, EIF2D, OGDH, ACLY, NCAPD2, PICALM, ATP6V1D, VRK1, NUP50, CSNK2A2, HAUS1, MED12, EXPH5, ANXA11, PRKAG1, DDX3X, DDOST, ABR, CBS, CTPS1,
PSMC2, MORF4L2, PLCD3, HSP90AB1, MOSPD2, KARS1, ACTB, HNRNPD, COG3, SLC1A5, SEPTIN10, SRP72, SHOC2, VPS28, POLR2E, ROCK2, SLC7A5, CCDC22, KLC2, MYH11, KPNA1, LIMS1, CCNT1, MYO6, LMAN2,
RALY, UBL4A, DNAJC9, SUN2, SEH1L, HAT1, SNX7, GADD45GIP1, PICK1, PSMD14, DDX47, SYMPK, ATAD1, PGAM5, HDAC1, NAP1L1, GRTP1, TM9SF1, EDC4, PLIN3, ST13P4, PPP1CB, TAGLN2, KIF27, POGZ,
HSP90AA2P, CWC15, WDFY3, BAZ1B, COPE, ZWINT, AGPAT5, NPM1, TRIM24, PIP4K2C, GRK2, CYRIB, LTN1, EMILIN1, RAB5A, SNX6, CLINT1, ELAVL1, LUC7L2, SNRPE, DHX8, TAP1, RNPEP, DARS1, MAPK6,
CARD10, EHD4, CORO7, RAP1A, SLC25A24, SNRNP70, ATP1A4, RPS6KA1, STX7, MAP7, KIF1A, GNAQ, WASH2P, CSDE1, MACF1, SEC31A, ANAPC2, SCARB2, CNPY3, YTHDC2, RBBP7, PHLDA3, BCLAF1, PDS5B, SEC23A,
MYO15B, CCND1, EIF3L, EXOC3, AFG2A, SDHA, HNRNPU, COPS2, EIF4A3, IKBIP, DHX9, PARP1, DDX42, RANBP1, KIF11, ELMO2, SCFD1, CPT1A, RPS25, VPS33B, STX17, PLEKHA2, REPS1, YBX3, IQGAP1,
LARS1, FANCD2, CHD7, HNRNPA3, PSMC4, SNTB2, PCNA, KLC4, CADPS2, RPL22, TAF12, GEMIN4, TEC, DTYMK, CARD9, IPCEF1, ESYT2, DHCR24, GOSR2, ATG5, ATXN10, ATP2A1, ACACA, POLR2D, PUM1,
TRIM28, NAT10, LASP1, SPTBN1, ZW10, RAPGEF4, PDS5A, CDC23, SMARCC2, RAB20, COPS4, DDX1, USP10, RCC2, EPB41L3, VPS11, NSMCE3, RAB1B, HSP90B1, HDAC2, NCSTN, HSP90AA1, PRKDC, VPS18, LEMD3,
ABCD1, GOLGA7, TALDO1, DYNC1I1, KMT2D, ANXA7, PDIA6, U2SURP, LRRC1, EIF2B1, PUM2, UPF2, CSE1L, NOMO1, MAP2K3, CTNND1, RPL8, HARS1, DDX41, EEF1A1, CPSF1, ARFGEF1, NDC80, DIDO1, LMNB1,
RASL11A, SQOR, NELFCD, RAB8A, PSEN1, RABL3, GPRC5A, TRAPPC3, DNAJC13, CD9, KLC1, EPS8L3, EFTUD2, SMN2, CAP1, ETV6, TSC1, BCCIP, SNX3, UBA1, TPP1, DGKK, XPO1, RAE1, BNIP1,
TMOD3, STARD7, VAV2, NOLC1, FGD3, DNAAF5, BAG6, NEDD4, ARHGAP17, SF3B2, CNN2, RAP2B, VTI1A, HNRNPA1, XPO5, TPT1, UBXN1, SRSF11, COPZ1, TELO2, CDC27, CDK3, SNRPD1, GOLM1, RABL6,
TP53BP2, SPECC1L, LRWD1, ARF1, EIF2S1, NONO, RRAS, PRPF8, CLASP2, RPL36, NCKAP1L, PRKAB1, RAB2A, GMPS, PPIB, ATP2A2, UBQLN1, KCTD12, PITPNA, HNRNPR, LRP10, TRAPPC4, RFC4, DOCK1, RBBP4,
WDR18, DCTN4, RPS6KA4, TBC1D15, RAD21, SRSF6, CCT6A, LANCL1, PLEKHA1, BICD2, PIK3C2B, ERBIN, STAT3, ATP6V1H, ELMO1, SRP19, RSU1, USP48, SPTAN1, VPS45, IPO7, AKAP8, NCAPG, ALDH18A1, CDC73,
SRRM2, UMPS, PAK4, MSH6, SMURF1, RAN, NAAA, SCRIB, NUP37, TCP1, TPR, VDAC2, COASY, SNRNP40, UBN1, SNAPIN, CAT, TANC2, CPSF7, UBA7, DHX15, ANXA5, HSPA12A, SIN3A, RFC5,
GOSR1, AQR, UBE2N, SERPINB8, DOCK2, PTPN6, PELO, NIBAN1, ORC2, NRBP1, HNRNPF, STARD5, ARFGEF2, PLRG1, MRE11, ALDH2, TXLNG, RAB7A, SFPQ, SRP54, CPLX1, KDM1A, SNAP23, AARS1, ARF5,
RBM10, RAB13, BCAS2, EXOSC10, CAPN2, ACSF2, SCYL1, ERCC1, GTF3C5, COG4, HEATR3, SMARCC1, ESYT1, SMARCA5, MAPRE1, ENO1, XRCC6, RNF17, MYBBP1A, SMAD4, CDC16, SCP2, ARHGAP18, RIF1, GAA,
PLS1, HLA-C, SMARCD1, ATP1A1, CASP3, SEPTIN7, THAP1, TUBGCP3, HNRNPM, IST1, CHD1L, PDCD6IP, GRB2, ATP2B1, PTBP3, WASL, HSP90AB4P, KHSRP, METTL13, MYL12B, CUL4B, SCYL2, NDUFS1, RHOT2, PARP4,
CASK, NEDD1, DCTN1, IKBKB, MAP2K2, IMMT, MARCKSL1, SRP14, USO1, SREK1, TRAPPC5, UQCRC2, SUGT1, BAIAP2, LAMP1, TGFBRAP1, ECT2, PACSIN2, GNE, COPB1, GLMN, RAB3GAP2, STK38, SQSTM1, MOGS,
MOB1B, MAGED2, VPS26A, MARK2, BRIX1, TWF1, KIF21A, WASHC2A, SYNCRIP, AP2A2, PRMT5, ORC3, NEK9, CLASP1, SMC3, PIN1, DSP, LDLRAP1, COPS5, ATP2B2, CHP1, STAB1, IPO4, NSUN5, AFG2B,
ACTR1B, RFX1, MCM2, MROH1, BRD8, STAT5B, RIMS1, GIGYF2, STRN4, NACC1, RSF1, SF3B3, CUL4A, AP3D1, HIRA, TRIP13, RBM39, SCAMP3, OSBPL11, RFC2, PRKCD, SEL1L, VSNL1, GNAT3, BRD7,
LRRC40, ERGIC2, CLTC, M6PR, SNX12, DLST, ERLIN1, TUBB4B, LMO7, PLEKHG3, AIDA, CENPV, TRUB1, KNL1, TUBB3, EIF4A1, SMARCE1, GRIPAP1, SF3A3, TOX4, EXOC8, KIF5B, HAX1, AHNAK, GEMIN6,
YKT6, GRK3, MTOR, USH1C, SEPTIN9, DDX21, GTPBP1, MPP2, STAM, EIF4A2, TECR, STXBP2, XRCC5, NUF2, ARL8B, EZR, VARS1, BLOC1S1, C11orf58, COG1, BUB3, TUBA1C, NEK6, TPM4, TJP1,
FYTTD1, HAUS3, PTK2B, HSPB1, ILF2, PCBP2, ACOT8, RFX5, COLGALT1, PPM1A, TPX2, HSPA9, URGCP, MYOF, KIFC1, RILP, ARL6IP1, KIF4A, ANLN, OGDHL, VPS16, NKIRAS2, SMG1, STAT6, SHD,
WDFY1, SFI1, TUBAL3, THOC2, HNRNPA2B1, SEPTIN11, PRKAA1, SH3GLB2, DDX39B, COPS7B, RXRB, FAR1, YEATS4, DOCK8, COPS3, EIF2B3, PDCD6, GNA13, ERLIN2, ENAH, PTBP1, INTS1, RPL4, NUDT21, SIGMAR1,
GFPT1, CDC42, THOC1, NRAS, ARF4, FERMT1, PLA2G4A, RAB18, WAPL, PLS3, ANAPC1, GSDME, ZNF326, GBF1, CYFIP1, TUFM, DSTN, TNFAIP2, SPEN, MAPK3, APPL2, MAPK1, RIC8A, GNAO1, KPNA2,
RBBP5, PMF1, API5, GPA33, PKP3, AIMP1, ATP6V1G1, CDK11B, COPS8, MYH9, RAB9A, MAP2K4, SCFD2, IRF9, SGTA, GADD45A, AGR2, CHMP1B, GLYR1, SFT2D2, SEC24C, MAPKAPK3, PSMC5, RAD50, COPB2,
PAK1, PCTP, EIF2B4, PFKP, XPO6, CPSF6, ACTN4, PDIA3, PIK3R1, ATP6V1A, ACSS2, SHC1, SNX9, TPM3, SNUPN, RBMX, TBC1D17, TUBGCP2, RAB1A, CSTF3, TAF5L, ARAP3, CLGN, RANBP9, ILF3,
GTPBP4, DDX19A, PRPF40A, EEFSEC, BRD4, CLN5, KNTC1, RALA, SUMO1, SEC63, NF1, CHMP5, RACGAP1, THRAP3, ILK, PPP2CB, ARL2, SAR1A, KCNA5, BLOC1S2, ATP1A3, PDCD4, LDHA, SNRPD3, EIF4G1,
HUWE1, GOPC, PSMD11, PUF60, SETX, CHERP, IQGAP3, UNC93B1, SERPINB1, CSNK1A1, DNM1, SNRPA1, OXSR1, PCNT, PLEKHA5, VASP, DYNLL1, TUBB, GCN1, PPP2R1A, CPNE1, RNF2, GOLIM4, EIF2B2, COG6,
ACTA2, SH2D3A, PSMD1, HNRNPH1, MYL6B, AP1M2, SNX2, DDX19B, SWAP70, DOCK6, GNAI3, CDK1, HMGB1, CUL1, NDEL1, TTK, ARHGAP35, EEF2, OSBPL3, OSBPL1A, HSP90AA4P, SRSF1, SRSF7, SYNE2, PLA2G4B,
GNA12, GOLPH3, SNX27, SFT2D3, RBM4, WRNIP1, RBX1, FRMPD3, EIF2B5, CTNNB1, TUBG1, PRMT1, KPNB1, ACOT11, ZNF638, TUBB8, BRD2, USP9X, DDB1, CPSF3, STAG1, RAB11A, AKT1S1, HSPA1B, MARS1,
BLOC1S6, EPB41L2, RPGR, LPCAT1, PKN2, RPL19, CFL1, CPSF2, TMED1, MTREX, CDK12, COPG1, LRCH4, IARS1, LIN7C, UBA5, ATP6V1B2, TJP2, SNPH, MAPK8, CAPZA2, DHCR7, GARS1, SMC2, DDX39A,
RANBP17, EXOC4, ATG7, VAMP3, PBRM1, HLA-B, ANXA6, PSMD12, EIF3G, ARFRP1, HNRNPC, FUS, SNX17, TBC1D1, DNAJA1, PPP5C, ELP1, PELP1, ITPK1, TKFC, MON2, PDXK, PCBP1, ATP6V1C2, GOLGB1,
NR2F6, TBC1D9B, VAMP8, SRSF3, IKBKG, FHOD1, PNN, FNTB, PRKACB, GAPDH, DPF2, COPA, PLEKHH1, RPL13, ZFPL1, GSK3B, CDK9, KIFBP, EEF1G, WIZ, ARCN1, STAT1, GATAD2A, SNRPB2, PDLIM7,
RAD18, NCOR2, SNX13, SNAPC4, UBE2O, SNRPA, PPP4R3A, RABAC1, PPT1, MBD3, ELF2, ACTG1, VAPA, MCM6, POLR3E, ERCC6L, DNMBP, SEC31B, PSMC3, ERGIC3, PTPN1, CDC42BPG, BABAM2, PAXIP1, DRG1,
PARVA, SNAP25, RBM7, DYNLRB1, CTTN, RAB6A, MYO1E, PCF11, SF3A2, ELMO3, BET1, COMMD3, PLAA, NRG1, RAB33B, CLTA, GALC, TTC39B, OSBPL10, RPS3, TNK1, ACTR1A, GDI2, ATM, PLEC,
PIK3R4, BCAP29, CAMK2D, EXOC2

Gene list: DCTN2
dynactin 2 (p50). This gene encodes a 50-kD subunit of dynactin, a macromolecular complex consisting of 10-11 subunits ranging in size from 22 to 150 kD. Dynactin binds to both microtubules and cytoplasmic dynein. It is involved in a diverse array of cellular functions, including ER-to-Golgi transport, the centripetal movement of lysosomes and endosomes, spindle formation, chromosome movement, nuclear positioning, and axonogenesis. This subunit is present in 4-5 copies per dynactin molecule. It contains three short alpha-helical coiled-coil domains that may mediate association with self or other dynactin subunits. It may interact directly with the largest subunit (p150) of dynactin and may affix p150 in place. Multiple alternatively spliced transcript variants encoding distinct isoforms have been found for this gene. [provided by RefSeq, May 2012] (NCBI Entrez Gene Database, 10540)
Link: http://www.ncbi.nlm.nih.gov/gene/10540
